Organism: Mus musculus
Source: Mouse Genome Informatics, Mammalian Phenotype annotations of single-gene genotypes

Genes whose perturbation gives this phenotype (9):
- Akap12 (A kinase anchor protein 12): Akap12<tm1Ihg>/Akap12<tm1Ihg> PMID:18593908
- Cdkn1b (cyclin dependent kinase inhibitor 1B): Cdkn1b<tm1Ako>/Cdkn1b<tm1Ako> PMID:16014817
- Cyp19a1 (cytochrome P450, family 19, subfamily a, polypeptide 1): Cyp19a1<tm1Esi>/Cyp19a1<tm1Esi> PMID:11356695
- Eaf2 (ELL associated factor 2): Eaf2<tm1Zhow>/Eaf2<tm1Zhow> PMID:31229879
- Hoxb13 (homeobox B13): Hoxb13<tm1Mrc>/Hoxb13<tm1Mrc> PMID:12668621
- Nkx3-1 (NK3 homeobox 1): Nkx3-1<tm1Mms>/Nkx3-1<tm1Mms> PMID:10215624; Nkx3-1<tm1Mms>/Nkx3-1<+> PMID:10215624
- Scrib (scribbled planar cell polarity): Scrib<tm1.2Phum>/Scrib<+> PMID:21965329
- Serpine2 (serine (or cysteine) peptidase inhibitor, clade E, member 2): Serpine2<tm1Dmn>/Serpine2<tm1Dmn> PMID:11248026
- Stat5a (signal transducer and activator of transcription 5A): Stat5a<tm1Mam>/Stat5a<tm1Mam> PMID:10908145

Further genes annotated to more specific terms (6):
- Aire (autoimmune regulator)
- Elac2 (elaC ribonuclease Z 2)
- Htr3a (5-hydroxytryptamine (serotonin) receptor 3A)
- Lhcgr (luteinizing hormone/choriogonadotropin receptor)
- Slc33a1 (solute carrier family 33 (acetyl-CoA transporter), member 1)
- Tmprss2 (transmembrane protease, serine 2)

Phenotype: abnormal prostate gland physiology
any functional anomaly of the gland in males that secretes part of the seminiferous fluid
Identifier: MP:0003607
Parent terms: is a abnormal male reproductive system physiology; is a abnormal male reproductive gland physiology; is a abnormal exocrine gland physiology
Child terms with annotated genes: prostate gland inflammation (7)
